cell-substrate junction
Canis lupus familiaris, Gene Ontology annotations

A cell junction that forms a connection between a cell and the extracellular matrix.

Identifier: GO:0030055
Synonyms: cell-matrix junction
Parent terms: is a anchoring junction
Child terms with annotated genes: focal adhesion (131); muscle tendon junction (3); hemidesmosome (6)
Aspect: cellular component
Evidence codes: IBA biological aspect of ancestor; IEA electronic annotation

Genes annotated directly (2):
- FERMT3 (FERM domain containing kindlin 3): is active in, IBA | located in, IEA
- PGM5 (phosphoglucomutase 5): is active in, IBA | located in, IEA

Genes annotated directly: located in, IEA (4):
SORBS1 FERMT1 SORBS3 FERMT2

Further genes annotated to more specific terms (133):
LIMA1, TNS3, FAM107A, ITGA5, TEK, CNN2, XIRP1, ITGB5, A0A8I3SCQ1, FOCAD, LIMK1, WASF1, TRIP6, IQGAP1, ASAP3, PALLD, ITGA2B, ACTN2, ILK, ITGB2, ARHGAP24, LIMS2, EFS, ITGB3, PARVA,
PTK2B, CAV2, ARHGEF40, AMBRA1, PRUNE1, PXN, AVIL, PEAK3, NEDD9, TNS1, NECTIN2, COL17A1, ITGA2, SLC6A4, ITGA11, PLEC, CNN3, PIK3R2, NRAP, TLN2, HMCN1, NOX4, CAV1, VCL, PPFIA1,
PTPRA, RSU1, ATAT1, GIT1, ENAH, TLN1, HCK, PARVG, ITGB8, FLRT2, ITGBL1, A0A8I3PUS9, FES, ITGAV, ITGB4, ARHGAP26, ADD1, SYNE2, MYH9, EZR, MPZL1, NRP1, BCAR1, LIMD1, THY1,
GAK, LPP, ACTN3, MAPRE2, ITGB6, LIMS1, ARHGAP22, PDLIM2, DST, PDPK1, VASP, XIRP2, DLC1, DAG1, PVR, SYNPO2, PTPRC, DIXDC1, FHL2, SLC9A5, CNN1, RDX, CASS4, SCARF2, ITGB7,
MTSS2, TES, ZYX, MISP, A0A8I3PE82, PARVB, FLRT3, A0A8I3PC97, CAV3, ADGRB1, PTK2, FLII, ITGB1, FBLIM1, TNS4, ERBIN, CPNE3, PHLDB2, ACTB, MAP2K1, NPHS1, GRB7, FLRT1, MAP2K2, TNS2,
LASP1, SORBS2, SDC4, SH3KBP1, EPHA2, A0A8I3RV69, CORO2B, SMPX
